# acquired metabolic disease

Organism: Xenopus tropicalis
Source: Alliance of Genome Resources disease annotations
Further genes annotated only to more specific terms: 1030
Evidence codes: IEA electronic annotation

A disease of metabolism that has material basis in enzyme deficiency or accumulation of enzymes or toxins which interfere with normal function due to an endocrine organ disease, organ malfunction, inadequate intake, dietary deficiency, or malabsorption.

Associated genes (7):
- pnpla3 (patatin like phospholipase domain containing 3): implicated via orthology, IEA based on bmm (Dme)
- isyna1 (inositol-3-phosphate synthase 1): implicated via orthology, IEA based on Inos (Dme)
- pnpla2 (patatin like phospholipase domain containing 2): implicated via orthology, IEA based on bmm (Dme)
- agtrap (angiotensin 2 receptor associated protein): implicated via orthology, IEA based on Agtrap (Mmu)
- pnpla1 (patatin like phospholipase domain containing 1): implicated via orthology, IEA based on bmm (Dme)
- igf2bp3 (insulin like growth factor 2 mRNA binding protein 3): implicated via orthology, IEA based on Imp (Dme)
- slc2a4 (solute carrier family 2 (facilitated glucose transporter), member 4): implicated via orthology, IEA based on SLC2A4 (Hsa)

Identifier: DOID:0060158
Parent terms: is a disease of metabolism
Child terms with annotated genes: mineral metabolism disease (207); metabolic acidosis (24); hyperprolactinemia (13); hyperuricemia (27); nutrition disease (726); Reperfusion Injury (231); carotenemia (1)
